MP_ABNORMAL_NEUROENDOCRINE_GLAND_MORPHOLOGY
Mus musculus, MSigDB 2026.2.Mm, Mammalian Phenotype Ontology

any structural anomaly of any of the organized aggregations of cells that function as secretory or excretory organs and that release hormones in response to neural stimuli

Exact source: MP:0000631

Members (147):
4933434E20Rik, Actn4, Adamts3, Alk, Anxa1, Arnt2, Ascl1, Atcay, Atg5, Atp11a, B4galt1, B9d2, Bbs5, Bmp4, Brd2, Cacna2d2, Cacnb4, Capza2, Cdk4, Cdkn1b, Cdkn2c, Cga, Chd7, Chgb, Chtop,
Cir1, Cmip, Coro1c, Crh, Cycs, Cyp11a1, Cyp11b1, Ddr2, Dhx35, Disp1, Dmd, Dmxl2, Drd2, Duox2, Egln3, Egr1, Erbb3, Esr1, Fbn1, Fgf10, Fgf8, Fgfr2, Foxc1, Fshr, Fuz,
Gal, Gh, Ghr, Ghrh, Ghrhr, Gli3, Gsx1, H13, Hes1, Hesx1, Hhex, Hmx3, Hsd17b3, Igsf1, Insm1, Irs2, Isl1, Kifbp, Kl, Lats1, Lep, Lhx3, Lhx4, Mark2, Mbd5,
Men1, Morc2a, Msx1, Nbea, Ndst1, Neurod1, Nkx2-1, Nog, Npat, Npc1, Nr3c1, Nr5a1, Nsmf, Olfm1, Otp, Otx2, Pax8, Pgap1, Phf6, Pitx1, Pitx2, Pou1f1, Pou3f2, Prl, Prop1,
Psph, Ptprs, Rala, Rb1, Ret, Rfx4, Rpgrip1l, Scg5, Serp1, Setd5, Sh2d3c, Sh3pxd2a, Sim1, Six1, Six6, Slc20a2, Slc23a2, Slc25a20, Slc6a3, Smg9, Smpd3, Socs7, Sox2, Sox3, Stx1b,
Sytl4, Tbx19, Tcf7l2, Tcof1, Thrb, Tle5, Tpst2, Tpx2, Traf6, Trappc9, Trh, Trp53bp2, Trp73, Tshr, Vamp2, Vax1, Vegfa, Vgf, Wdr11, Wnt4, Wwox, Zfp521
